Organism: Drosophila melanogaster
Source: Gene Ontology annotations
Aspect: biological process
Evidence codes: IMP mutant phenotype

Genes annotated directly (2):
- BRWD3 (BRWD3): involved in, IMP PMID:25666827
- neur (neuralized): involved in, IMP PMID:15113404

Further genes annotated to more specific terms (44):
Ras85D, Src64B, tgo, sl, mask, Mcm10, tinc, ed, sinah, oc, aop, sdk, Raf, pros, Mbs, ss, rl, Csk, csw, Nf-YB, sty, Dab, mop, PDZ-GEF, S6kII,
ttk, cdi, Nct, Src42A, Usp47, Dlip3, spg, RasGAP1, sv, alph, Kr-h1, eff, p53, mbt, N, Rap1, Socs36E, pAbp, sina

GO term: regulation of photoreceptor cell differentiation
Any process that modulates the frequency, rate or extent of photoreceptor cell differentiation. An example of this process is found in Drosophila melanogaster.
Identifier: GO:0046532
Synonyms: regulation of photoreceptor differentiation
Parent terms: is a regulation of neuron differentiation
Regulates: regulates photoreceptor cell differentiation
Child terms with annotated genes: regulation of eye photoreceptor cell development (12); regulation of compound eye photoreceptor development (11); negative regulation of photoreceptor cell differentiation (12); positive regulation of photoreceptor cell differentiation (9); regulation of compound eye photoreceptor cell differentiation (26)
